Distal tubular cell, Kidney
Homo sapiens, CellMarker 2.0

Papers: Tubular cell and keratinocyte single-cell transcriptomics applied to lupus nephritis reveal type I IFN and fibrosis relevant pathways. Nature immunology 2019 (PMID 31110316) | Single-cell analysis reveals immune landscape in kidneys of patients with chronic transplant rejection. Theranostics 2020 (PMID 32754283) | Kidney Int. Kidney international 2020 (PMID 32918942) | A Partial Picture of the Single-Cell Transcriptomics of Human IgA Nephropathy. Frontiers in immunology 2021 (PMID 33936064)
Tissue: Kidney
Condition: normal

Marker genes (6):
- UMOD (uromodulin): experiment (PMID 32754283)
- DEFB1 (defensin beta 1): experiment (PMID 32754283)
- SLC12A3 (solute carrier family 12 member 3): experiment (PMID 33936064)
- CDH1 (cadherin 1): reported as ECAD; experiment (PMID 32918942)
- CALB1 (calbindin 1): experiment (PMID 31110316, 33936064)
- SLC8A1 (solute carrier family 8 member A1): experiment (PMID 33936064)
